Organism: Homo sapiens
Source: ChEA3 tissue library, retina
Content: genes co-expressed with the factor in samples of this tissue

Co-expressed genes (300):
FLACC1, MX1, ELMO1, LASP1NB, SLC4A1AP, CLDN5, LRRC38, SEC14L5, IGF1, SLC13A5, SIAH3, C2CD2L, LMLN, TUNAR, DLGAP3, RP11-586D19.1, SHANK1, KSR2, RNFT2, RP11-364B6.2, DLGAP1, THRSP, CPM, IFI27, GABRA4,
CNTNAP5, MRO, ICA1, HLA-DPB1, DRC5, CFAP221, RBM20, RGPD5, ZNF470, CFAP61, HLA-DPA1, CSMD1, HERC2P3, FADS6, CHST9, TAT, RGPD3, ABCB1, WDR93, CABP1, AAK1, SPTA1, ACR, RP1-76C18.1, MDH1B,
FGR, SGPP2, GABRB2, GIMAP8, SPARCL1, ECSCR, MEI1, KCNJ5, NRG4, ADCY2, IFIT1, CHRNA2, NAPG, GIMAP5, PECAM1, ALDH2, BCL6B, PKD1L1, PLCB1, CCDC149, SRARP, UEVLD, HLA-DRB1, WDR49, DPPA4,
EVA1C, RP3-393P12.1, IRAG2, LRRC36, SIGLEC17P, TTC7B, TNIP3, HLA-DQB1, FLT1, RP11-460G11.2, PGBD4, CD34, SIGLECL1, ADCY10, SLC35F4, IGFL4, SULT1C5P, CDH5, TTC39B, SIRT5, LCP2, TCEANC, KCNC4, ABI3BP, DNAH9,
GCC2, CTD-2062F14.2, RPS4XP5, ZNF365, CYP4F10P, OR1L4, SAGE1, SLC25A44, MSR1, CDKL5, GIMAP4, MTND5P16, AC026150.6, KCNJ2, XCR1, ADGRE4P, VWA7, RGCC, SYT2, ENAM, ICAM2, MOBP, LRRC37A5P, GLRA1, OR52B1P,
DOCK9, MTCO2P21, MTCO1P51, SEL1L2, ACYP2, FGD5, MTND1P15, CACNB4, TMCO5B, SLC30A4, HLA-DOA, PPP2R2C, RP11-47I22.4, BCORP1, ARHGEF15, TPPP2, KRT76, ARHGAP25, ZNF333, KCNG4, AE000660.4, GMFG, SERTAD4BP, CYP4F11, MAB21L4,
TAL1, FAM216B, ABCA9, BMS1P17, RND1, PABPC1L2A, HLA-DQB2, ATG9B, CD84, ZNF44, BORCS8, TBC1D32, CEACAMP3, GNLY, TAF1L, LETM2, MTND4P8, RP11-317P15.6, RP11-167N24.3, RIC3, GLRA3, ZNF519P1, HMGB4, CLEC5A, SPATA31D2P,
LYPD5, E2F4P1, RP11-468O2.1, IGHV3-37, TRPM6, RP11-61D1.3, CHURC1, RP5-908D6.1, AC009091.1, CCL4, GLDN, PHACTR3, MROH2B, CACNA2D3, LMNTD1, RP11-678L1.1, JAK3, PPARGC1B, CIART, RP4-569D19.5, MARCKSL1P2, TRGV9, MTCO3P4, THAP12P9, PRAMEF22,
CYP2B7P, CD40LG, IL23R, FMO5, CTC-250P20.1, CKMT1A, MMRN2, NIM1K, ANXA13, DGKG, TTC6, WHAMMP2, OR4N2, C12orf60, PDCD6IPP2, TMEM41A, SPEM1, SPRY1, MTND5P3, RP11-639F1.3, IGHVII-51-2, TRIM69, FUT3, HEMGN, SHE,
POLN, OFD1P12Y, STK31, TPRXL, IGHV5-78, CTB-88F18.2, MTND4P22, CYP2E1, PRKN, EIF4BP4, UMOD, DEFB125, OFCC1, ASTN2, NOS3, ZFP36, CYP46A1, NELL1, ADAMTS4, EFCAB12, SLC25A36P1, TDRD15, USF3, NR5A2, UBTFL2,
GPR4, CH25H, COL28A1, ATP6V0D2, TRIM51, MYCT1, PGLYRP4, SPATA31D4, GFI1B, OR52J1P, TRBV29-1, USP17L24, USP17L25, USP17L26, RNASE9, MTCYBP16, KASH5, CUL4AP1, ARPP21, OR2T27, PRKCH, MTCO3P7, OR4P4, DNAH6, NDUFA9,
OR8B12, RPL7L1P10, IGHV3-16, MTCO3P38, RP11-61G24.1, LMO2, RP11-386I23.1, CYP4F8, RP11-813B8.1, UBTFL1, ATAD3C, OR4D9, HTN3, NPAP1P6, TSPY3, MTCO1P11, OR1L1, OR2M3, VWF, SULT2A1, WDR87, ADGRF2P, PLA2G2D, SLC27A5, RP11-1003J3.1

Transcription factor: CPEB1 (cytoplasmic polyadenylation element binding protein 1)
